# aminoacyl-tRNA editing activity (GO:0002161)

Organism: Mus musculus
Source: miEAA, GO Annotations indirect mature

microRNAs (13):
- mmu-miR-1192
- mmu-miR-1195
- mmu-miR-1199-5p
- mmu-miR-139-5p
- mmu-miR-28b
- mmu-miR-28c
- mmu-miR-3082-5p
- mmu-miR-3089-5p
- mmu-miR-326-3p
- mmu-miR-330-5p
- mmu-miR-495-3p
- mmu-miR-5135
- mmu-miR-706
